Organism: Homo sapiens
Source: miEAA, miRPathDB Reactome mature

microRNAs (31):
- hsa-miR-301a-3p
- hsa-miR-488-3p
- hsa-miR-324-5p
- hsa-miR-206
- hsa-miR-4295
- hsa-miR-208a-3p
- hsa-miR-653-5p
- hsa-miR-144-5p
- hsa-miR-130b-3p
- hsa-miR-423-3p
- hsa-miR-651-3p
- hsa-miR-34c-5p
- hsa-miR-95-3p
- hsa-miR-196a-5p
- hsa-miR-365a-3p
- hsa-miR-454-3p
- hsa-miR-3666
- hsa-miR-130a-3p
- hsa-miR-186-5p
- hsa-miR-449a
- hsa-miR-152-3p
- hsa-miR-6802-5p
- hsa-miR-1257
- hsa-miR-331-3p
- hsa-miR-5191
- hsa-miR-212-3p
- hsa-miR-100-5p
- hsa-miR-92a-3p
- hsa-miR-148a-3p
- hsa-miR-208b-3p
- hsa-miR-301b-3p

microRNA set: SCF(Skp2)-mediated degradation of p27/p21
